histone modification (GO:0016570)
Danio rerio, FishEnrichr library GO Biological Process 2018

Set type: genes annotated to a Gene Ontology biological process

Genes (41):
ube2al, mier3a, naa50, mier3b, tbl1xr1b, kansl3, sin3aa, mier1b, mier2, tbl1xr1a, suds3, mta2, mta3, tbl1x, mrgbp, eya3, pole3, eya4, eya2, mier1a, ube2a, uhrf1, brms1, kat6a, eny2,
mta1, eya1, sin3b, ruvbl1, cdk10, padi2, usp3, hdac1, prdm5, sin3ab, brms1lb, brms1la, ube2b, ube2nb, morf4l1, ruvbl2
